Organism: Homo sapiens
Source: Harmonizome dataset PFOCR Pathway Figure Associations 2023
Set type: pathway

Genes (16):
- AGT (angiotensinogen)
- AR (androgen receptor)
- BMP4 (bone morphogenetic protein 4)
- EGFR (epidermal growth factor receptor)
- FGF10 (fibroblast growth factor 10)
- FGF7 (fibroblast growth factor 7)
- FOXC1 (forkhead box C1)
- FOXC2 (forkhead box C2)
- FOXD1 (forkhead box D1)
- GDNF (glial cell derived neurotrophic factor)
- PAX2 (paired box 2)
- ROBO2 (roundabout guidance receptor 2)
- SLIT2 (slit guidance ligand 2)
- SPRY1 (sprouty RTK signaling antagonist 1)
- WNT11 (Wnt family member 11)
- WNT9B (Wnt family member 9B)

Gene list: PMC2716751__F2
The concept of angiotensin II-growth factor cross-talk in ureteric bud morphogenesis (Pathway Figure Optical Character Recognition, )
Study: PMC2716751
Link: https://pfocr.wikipathways.org/figures/PMC2716751__F2.html
